protein localization to nucleus (GO:0034504)
Caenorhabditis elegans, WormEnrichr library GO Biological Process AutoRIF Predicted zscore

Set type: genes predicted for the term from their co-expression with genes already linked to it

Genes (200):
usp-46, mcm-3, athp-2, panl-3, Y119C1A.1, baz-2, C49F5.6, cfp-1, hsr-9, emb-5, ZK524.4, unc-40, dnj-5, ztf-8, mcd-1, gldr-2, T10B11.8, meg-4, hel-1, bltp-2, mes-1, fem-3, tim-1, ergo-1, rcor-1,
mtm-3, pis-1, spn-4, F46B6.5, citk-2, gfl-1, nfi-1, set-21, hmp-2, sumv-1, pqe-1, dpy-28, smc-4, zen-4, meg-3, unc-71, mex-6, pqn-65, ints-7, swsn-7, ced-9, smk-1, meg-2, tag-266, lsd-1,
pir-2, noca-1, citk-1, cdl-1, zif-1, xpo-1, F26G1.1, K08F9.4, apc-17, K09E3.7, mip-2, nyn-2, C50B6.3, mrg-1, let-526, dpy-21, eri-1, rsa-2, tol-1, Y50D4C.6, ubr-5, apr-1, daf-1, rif-1.1, brf-1,
apc-1, cam-1, npp-10, chtl-1, R09F10.3, asd-1, pbrm-1, R05D3.8, otub-4, ekl-5, ZC53.1, age-1, orc-4, drsh-1, sin-3, wnk-1, C50F2.2, sftb-1, tres-1, icp-1, glp-1, ints-2, lin-54, pqn-59, W03C9.2,
tbp-1, aap-1, ced-4, sup-17, gon-4, ztf-3, scc-1, trcs-2, arle-14, lem-4, ing-3, vab-1, jmjd-2, hcp-6, jhdm-1, W05H9.2, isw-1, mcm-7, gon-14, C02F12.8, capg-1, F55A12.5, npp-8, sur-2, ztf-18,
mes-4, dut-1, rbr-2, C06A5.3, gld-3, dscc-1, prp-8, lsy-12, top-2, mbk-2, patr-1, npp-3, swsn-4, T09B9.1, spr-5, dcap-2, mys-1, wapl-1, Y24F12A.1, gsox-1, meg-1, daf-18, scc-3, lex-1, T26A5.6,
mei-1, F48A11.4, lat-1, smc-3, ttc-17, tam-1, hira-1, efl-1, lag-1, hrpk-2, aph-1, ari-1.4, nhr-20, F14H3.5, egl-27, supr-1, kin-4, C41D11.3, snrp-200, mre-11, cyk-4, kin-18, mig-5, picc-1, T11G6.5,
C32D5.10, srgp-1, pcaf-1, Y106G6H.6, snpc-4, plk-1, gei-6, him-1, F23D12.2, pole-1, gid-1, coh-1, mbtr-1, ani-1, C08F8.3, T24D1.2, ulp-2, rig-4, pig-1, tlk-1, fcd-2, orc-1, bath-42, F12F6.1, rde-10
